Cell type: Late activated nscs, Ventricle
Species: Mus musculus
Database: singleCellBase
Papers: Single-Cell Transcriptomics and Fate Mapping of Ependymal Cells Reveals an Absence of Neural Stem Cell Function
Tissue: Ventricle

Markers, PMID 29727663 (1):
- Cdk1 (cyclin dependent kinase 1)
